# histone H3K36 trimethyltransferase activity

Organism: Mus musculus
Source: Gene Ontology annotations
Aspect: molecular function
Evidence codes: EXP inferred from experiment; IDA direct assay; IEA electronic annotation; ISO sequence orthology; ISS sequence or structural similarity

Catalysis of the reaction: L-lysyl36-[histone H3] + 3 S-adenosyl-L-methionine = 3 H+ + N6,N6,N6-trimethyl-L-lysyl36-[histone H3] + 3 S-adenosyl-L-homocysteine. This reaction is the successive addition of three methyl groups to the lysine residue at position 36 of histone H3, producing histone H3K36me3.

Genes annotated directly (6):
- Setd5 (SET domain containing 5): enables, EXP PMID:31515109
- Setd2 (SET domain containing 2): enables, EXP PMID:18157086; IEA; ISO
- Nsd2 (nuclear receptor binding SET domain protein 2): enables, IDA PMID:19483677
- Prdm9 (PR domain containing 9): enables, EXP PMID:24785241; EXP PMID:27362481; IEA; ISO
- Smyd5 (SET and MYND domain containing 5): enables, IDA PMID:35680905; IDA PMID:39083378; IEA
- Ash1l (ASH1 like histone lysine methyltransferase): enables, IEA; ISS; ISO

Identifier: GO:0140955
Synonyms: histone H3K36 mono/di/trimethylase activity; histone H3K36 trimethylase activity; histone lysine N-trimethyltransferase activity (H3-K36 specific)
Parent terms: is a histone H3K36 methyltransferase activity
